Curated Gene Ontology annotations of one organism
Evidence codes: EXP inferred from experiment; IDA direct assay; IPI physical interaction; ISS sequence or structural similarity

2-isopropylmalate synthase activity (molecular function, GO:0003852)
- AMT7 (Isopropyl malate synthase AMT7): enables, ISS

3-hydroxyacyl-CoA dehydratase activity (molecular function, GO:0018812)
- ACTT3 (Enoyl-CoA hydratase ACTT3): enables, ISS

NADP binding (molecular function, GO:0050661)
- P0C0Y4 (NADP-dependent mannitol dehydrogenase): enables, ISS

NADPH-hemoprotein reductase activity (molecular function, GO:0003958)
- ALT2 (Bifunctional cytochrome P450/NADPH--P450 reductase ALT2): enables, ISS

enoyl-CoA hydratase activity (molecular function, GO:0004300)
- ACTT3: enables, ISS

mannitol 2-dehydrogenase (NADP+) activity (molecular function, GO:0050085)
- P0C0Y4: enables, IDA PMID:17177674

oxidoreductase activity, acting on paired donors, with incorporation or reduction of molecular oxygen, reduced flavin or flavoprotein as one donor, and incorporation of one atom of oxygen (molecular function, GO:0016712)
- ALT2: enables, ISS

protein binding (molecular function, GO:0005515)
- ALTA1 (Major allergen Alt a 1): enables, IPI with UniProtKB:P81370 PMID:24642375

superoxide dismutase activity (molecular function, GO:0004784)
- P86254 (Superoxide dismutase [Mn], mitochondrial): enables, ISS

cytoplasmic translation (biological process, GO:0002181)
- D0MQ50 (Translationally-controlled tumor protein homolog): involved in, ISS

mannitol metabolic process (biological process, GO:0019594)
- P0C0Y4: involved in, IDA PMID:17177674

negative regulation of microtubule depolymerization (biological process, GO:0007026)
- D0MQ50: involved in, ISS

protein homotetramerization (biological process, GO:0051289)
- P0C0Y4: involved in, ISS

ascospore wall (cellular component, GO:0005619)
- ALTA1: located in, IDA PMID:22078468; located in, IDA PMID:24642375

cytosol (cellular component, GO:0005829)
- D0MQ50: located in, ISS

extracellular region (cellular component, GO:0005576)
- ALTA1: located in, IDA PMID:22640235; located in, IDA PMID:24642375; located in, EXP PMID:8957113

mitochondrial matrix (cellular component, GO:0005759)
- P86254: located in, ISS

peroxisome (cellular component, GO:0005777)
- AFT3-1 (Enoyl-CoA hydratase AFT3-1): located in, ISS
- ACTT3: located in, ISS
- AKT3-2 (Enoyl-CoA hydratase AKT3-2): located in, ISS
- ACTT2-2 (Abhydrolase domain-containing protein ACTT2-2): located in, ISS
- AKT2 (Abhydrolase domain-containing protein AKT2): located in, EXP PMID:20348386
- ACTT2-3 (Abhydrolase domain-containing protein ACTT2-3): located in, ISS
- AFT1-1 (Acyl-CoA ligase AFT1-1): located in, ISS
- ACTT2 (Abhydrolase domain-containing protein ACTT2): located in, ISS
- AKT1 (Acyl-CoA ligase AKT1): located in, EXP PMID:20348386
- AFT2-1 (Abhydrolase domain-containing protein AFT2-1): located in, ISS
- AKT3-1 (Enoyl-CoA hydratase AKT3-1): located in, EXP PMID:20348386
- ACTT2-1 (Abhydrolase domain-containing protein ACTT2-1): located in, ISS

spore wall (cellular component, GO:0031160)
- ALTA1: located in, EXP PMID:22078468; located in, EXP PMID:24642375

vacuole (cellular component, GO:0005773)
- P0C0Y4: located in, IDA PMID:22078468

Organism: Alternaria alternata
